Organism: Mus musculus
Source: miEAA, NPInter mature

microRNAs (8):
mmu-miR-149-5p, mmu-miR-3064-5p, mmu-miR-665-3p, mmu-miR-326-3p, mmu-miR-3085-3p, mmu-miR-330-5p, mmu-miR-1962, mmu-miR-760-3p

microRNA set: NONMMUG021522
